Organism: Sus scrofa
Source: Gene Ontology annotations
Aspect: molecular function
Evidence codes: IEA electronic annotation

Genes annotated directly (1):
- NAT8: enables, IEA

GO term: L-cysteine-S-conjugate N-acetyltransferase activity
Catalysis of the reaction: S-substituted L-cysteine + acetyl-CoA = S-substituted N-acetyl-L-cysteine + CoA + H+.
Identifier: GO:0047198
Synonyms: cysteine-S-conjugate N-acetyltransferase activity
Parent terms: is a L-amino-acid N-acetyltransferase activity
